fatty acid elongation, saturated fatty acid
Caenorhabditis elegans, Gene Ontology annotations

Elongation of a saturated fatty acid chain.

Identifier: GO:0019367
Parent terms: is a fatty acid elongation
Aspect: biological process
Evidence codes: IBA biological aspect of ancestor

Genes annotated directly: involved in, IBA (9):
elo-1 elo-2 elo-3 elo-4 elo-5 elo-6 elo-7 elo-8 elo-9
